Organism: Gallus gallus
Source: Gene Ontology annotations
Aspect: cellular component
Further genes annotated only to more specific terms: 381
Evidence codes: IBA biological aspect of ancestor; IEA electronic annotation

Genes annotated directly (2):
- ABCC13 (ATP-binding cassette, sub-family C (CFTR/MRP), member 13): located in, IEA
- UVRAG (UV radiation resistance associated): is active in, IBA

GO term: lytic vacuole
A vacuole that is maintained at an acidic pH and which contains degradative enzymes, including a wide variety of acid hydrolases.
Identifier: GO:0000323
Parent terms: is a vacuole
Child terms with annotated genes: lysosome (382); lytic vacuole membrane (211)
